Gene list: Cor Pulmonale
Species: Homo sapiens
Database: Harmonizome dataset DisGeNET Gene-Disease Associations
Description: A congestive heart failure that involves a failure of the right side of the heart and is characterized by an enlargement of the right ventricle of the heart as a response to increased resistance or high blood pressure in the lungs. (Human Disease Ontology, DOID_8515)
Link: https://www.disgenet.org/browser/0/1/0/C0034072
Set type: disease
Association: gene-disease associations curated from genetic association studies
Measurement: genetic association by data aggregation from genome-wide association and other genetic association studies

Genes (23):
SELENON, ANGPT2, FLNA, NOS3, CAV1, CHRNB4, CRP, VPS51, BTK, AKT1, IL6, ACE2, CHRNA5, AHSP, CAV2, CHRNA3, FCGR2A, CTNNB1, TGFB1, AGTR1, CA5A, CFTR, ELANE
